Organism: Homo sapiens
Source: Harmonizome dataset Pathway Commons Protein-Protein Interactions
Set type: interacting protein
Association: protein-protein associations from low-throughput or high-throughput protein-protein interaction data
Measurement: association by data aggregation

Genes (217):
CCNG1, USP7, PAXIP1, UBE2S, HELZ2, COPS5, ANP32A, NCOA1, NCBP3, ASXL1, SMAD2, EIF1AY, CLIP4, ZBTB3, EP300, JMJD1C, EBAG9, NFE2L2, CALU, MAPKAPK3, LRIF1, ZNF496, MAP4K4, HTT, FGF12,
USP11, RXRB, KIF1A, CCDC28A, HDAC3, BCAS2, NCOA6, IFRD2, SRP19, RELA, CLU, ANAPC15, KLF4, NR4A1, POU1F1, ZNF239, ASH2L, ZFYVE9, CEBPB, CDC34, MARCHF6, CHD7, SMARCD3, WDR5, PSMD1,
NCOA4, ESR1, JAZF1, SVIL, ROBO4, TRIP4, FHOD1, ZYX, PCLO, PRR15, GADD45B, NSD1, EDF1, OTUD6B, MED1, RBBP5, GLIPR2, CCNB3, NOC2L, HSP90AB1, KLF3, SART3, HDAC4, NEDD4, TBC1D22B,
KCTD13, MECP2, SRSF5, DNTTIP2, SPANXN4, MAFF, SETDB1, SUPT16H, INTS3, SYT1, RPL29, FABP1, EZH2, AMMECR1L, RPL30, CEP350, ELOF1, SUMO1, CNOT8, ZNHIT3, FOS, HYCC2, CNOT1, ALOX15B, NFKBIB,
NCOR1, RAD54L2, RAD51AP1, PRMT2, SRSF9, NCOA2, NR2E3, SP1, TRIM44, ZBTB5, SERPINH1, IPPK, HNRNPUL1, MSL3, PSMD4, CYREN, MPG, RXRA, TUBB, SERTAD1, CDK9, ATP6V1C1, GARIN6, KDM4D, NOP16,
OPTN, PML, HDAC8, NR3C1, ZSCAN1, HMGA1, RXRG, CHD8, MED14, MIF4GD, NR0B1, MAP2, NCOA3, DUX3, MED24, TERF1, GCC1, MUC1, HDAC1, KDM4C, BRD8, TRIM24, TFAP2A, NLK, PPARGC1A,
RPL23A, ZBTB9, SPACA9, C8orf33, TMEM252, TNP1, PRNP, VRK1, SMARCA4, AURKA, TMA7, DYNC1I1, PIAS1, DEXI, RANBP9, NOPCHAP1, CREBBP, HMGB2, SPRR4, EHHADH, PDAP1, RB1, DNAJC8, PIN4, C1orf35,
RPL39L, TTLL7, CCDC88A, EPB41L4A, APP, MAPK8, DDX55, PPP2R3B, CSNK2A2, HDAC2, NR0B2, UBC, CTTN, SPC24, TNF, VCY, TNFRSF1A, NRIP1, RPS28, UBD, NOL7, RABEPK, GADD45G, FOXO1, KAT5,
HMGN3, ESR2, ZBTB20, MAPK1, KANSL2, POLB, SLAIN2, CDK5, DENND6B, GRIP1, RPL22, NCOR2, DRAP1, MSX2, STMN1, MAPKAPK5, HRAS

Set: PPARG
peroxisome proliferator-activated receptor gamma. This gene encodes a member of the peroxisome proliferator-activated receptor (PPAR) subfamily of nuclear receptors. PPARs form heterodimers with retinoid X receptors (RXRs) and these heterodimers regulate transcription of various genes. Three subtypes of PPARs are known: PPAR-alpha, PPAR-delta, and PPAR-gamma. The protein encoded by this gene is PPAR-gamma and is a regulator of adipocyte differentiation. Additionally, PPAR-gamma has been implicated in the pathology of numerous diseases including obesity, diabetes, atherosclerosis and cancer. Alternatively spliced transcript variants that encode different isoforms have been described. [provided by RefSeq, Jul 2008] (NCBI Entrez Gene Database, 5468)
Link: http://www.ncbi.nlm.nih.gov/gene/5468
